Disease: Constitutional Symptom
Species: Homo sapiens
Database: DisGeNET, all sources
UMLS: C0009812
Class: Sign or Symptom

Score 0.1 to 0.3 (1):
JAK2

Score below 0.1, mostly text-mined (29):
- JAK1 (Janus kinase 1)
- IL1RN (interleukin 1 receptor antagonist)
- CXCL8 (C-X-C motif chemokine ligand 8)
- ACR (acrosin)
- B2M (beta-2-microglobulin)
- CALR (calreticulin)
- CSF2 (colony stimulating factor 2)
- HGF (hepatocyte growth factor)
- HLA-DRB4 (major histocompatibility complex, class II, DR beta 4)
- IFNG (interferon gamma)
- IL2 (interleukin 2)
- IL6 (interleukin 6)
- CXCL10 (C-X-C motif chemokine ligand 10)
- LAMC2 (laminin subunit gamma 2)
- MPL (MPL proto-oncogene, thrombopoietin receptor)
- CCL4 (C-C motif chemokine ligand 4)
- SOAT1 (sterol O-acyltransferase 1)
- SST (somatostatin)
- TNF (tumor necrosis factor)
- ZAP70 (zeta chain of T cell receptor associated protein kinase 70)
- CCL4L2 (C-C motif chemokine ligand 4 like 2)
- GCA (grancalcin)
- IGHV3OR16-7 (immunoglobulin heavy variable 3/OR16-7 (pseudogene))
- IGHV3-69-1 (immunoglobulin heavy variable 3-69-1 (pseudogene))
- FXYD5 (FXYD domain containing ion transport regulator 5)
- BORA (BORA aurora kinase A activator)
- CCL4L1 (C-C motif chemokine ligand 4 like 1)
- LOC102723407 (immunoglobulin heavy variable 4-38-2-like)
- LOC102724971 (putative V-set and immunoglobulin domain-containing-like protein IGHV4OR15-8)
